# Epiberberine

Organism: Homo sapiens
Source: Probes & Drugs

Targets (13):
- ALDH1A1 (aldehyde dehydrogenase 1 family member A1): biochemical pActivity 4.4
- FBXO3 (F-box protein 3): biochemical pActivity 5.7
- HPGD (15-hydroxyprostaglandin dehydrogenase): biochemical pActivity 4.7
- KDM1A (lysine demethylase 1A): biochemical pActivity 6.85; cellular pActivity 6.85
- KDM4E (lysine demethylase 4E): biochemical pActivity 4.5
- KMT2A (lysine methyltransferase 2A): biochemical pActivity 4.55
- LMNA (lamin A/C): biochemical pActivity 5.0
- MAPT (microtubule associated protein tau): biochemical pActivity 4.8
- MEN1 (menin 1): biochemical pActivity 4.55
- NPSR1 (neuropeptide S receptor 1): biochemical pActivity 4.9
- POLB (DNA polymerase beta): biochemical pActivity 4.4
- SAE1 (SUMO1 activating enzyme subunit 1): biochemical pActivity 5.22
- UBA2 (ubiquitin like modifier activating enzyme 2): biochemical pActivity 5.22
